microRNA set: meiotic spindle organization (GO:0000212)
Species: Rattus norvegicus
Database: miEAA, GO Annotations indirect mature

microRNAs (2):
rno-miR-133a-5p, rno-miR-141-3p
